GOBP_VITAMIN_D_METABOLIC_PROCESS
Mus musculus, MSigDB 2026.2.Mm, GO biological process

vitamin D metabolic process

Exact source: GO:0042359

Members (17):
Cyp1a1, Cyp24a1, Cyp27a1, Cyp27b1, Cyp2r1, Cyp3a13, Enpp1, Fgf23, Fgfr1, Fgfr4, Gc, Gfi1, Ifng, Nfkb1, Snai1, Snai2, Tnf
